Organism: Homo sapiens
Source: Harmonizome dataset COMPARTMENTS Text-mining Protein Localization Evidence Scores
Set type: cellular component
Association: protein-cellular component associations from automated text-mining of biomedical literature
Measurement: association by text-mining

Genes (328):
CNTNAP1, NFASC, MARCHF7, MAG, ACHE, CNTN2, KCNA2, KCNA1, ANK3, DNAH8, FGD3, ANK1, AGAP2, GLDN, PRX, UGT8, GPM6A, ST8SIA2, MBP, NRCAM, TPRKB, SYP, KCNAB2, DCP1B, NTN3,
TBC1D24, WDFY1, NCAM1, CADM2, CDK20, ICAM5, INCA1, ALS2, NRG1, SCN8A, CNTN4, ANK2, TRPV1, CADM4, SPTBN4, BCHE, KCNC1, GJB1, DACT2, NT5E, KCNA5, PLA2G1B, CALCA, DOCK8, SCN10A,
OMG, MIR27B, EPB41, PCSK1N, NTNG2, TAC1, ABCC11, GJC3, GAP43, L1CAM, GRIK2, KCNC2, NALF2, SOD1, CCNF, MCF2, CD1C, SYT2, HCN3, CLDN11, P2RX1, ATP11A, B3GAT1, FGD1, TNC,
ERBB3, CADM3, PLIN4, TRPA1, DHH, THY1, LSAMP, MYO1D, SLC12A6, NGFR, SHF, CNTNAP2, SCN3A, DOLK, SRSF9, PNPLA2, TIAL1, SYN1, MPZ, CALM3, CALM1, CALM2, PLP1, CNP, LPCAT3,
ALDH2, NGF, STX1A, GAN, PMP22, MAP1B, CACNA1A, AKR1B1, NTN1, RTN4, USO1, NMNAT1, NPS, PRSS21, CLMP, ACOT7, CAPN2, AP1M2, AP2M1, CKAP4, DCC, CAND2, ATXN2, EPB41L2, ACKR1,
B4GALNT1, MAPT, CA2, DNM2, CDH2, DAG1, PNPLA6, VAMP2, RAC3, RAC1, CDC42, AKT1, CTTN, SRC, ATP6AP1, PLEK, GRM1, PAK1, VAV2, PKN1, ELMO3, CRK, EZR, TFPT, ARF6,
SPRY2, MSN, GRB2, PXN, SPATA13, FSCN1, PTPN20, NCKIPSD, SASH1, RDX, SPRY1, SWAP70, ITGB1BP1, CYTH4, VCL, MTMR9, TIAM1, IQGAP1, FGD5, ARHGAP35, CDC42EP2, DAPP1, SCARB2, DOCK1, PAK2,
ARHGEF7, CD36, RAC2, NEXN, PLCD1, MYO18A, MAP3K13, GBP5, SCARB1, FN1, ARHGAP24, ELMO2, NDUFB11, VCAN, IQGAP2, PLCG1, PARD3B, ARHGEF5, PARVB, PARVG, EPS8, FLNA, NRG4, PLEK2, MYO6,
GMFG, GIT1, RHOQ, PLS1, MCF2L, TESC, HACE1, CALD1, ASAP3, CYTH1, MTMR6, AIF1, JUN, CBL, MAP3K12, CPVL, FHOD1, VAV1, EGFR, CDC42EP4, ACAP2, SPRR1A, ARHGDIA, ARHGAP1, CDC42EP5,
RECK, GAS7, PLS3, PLEKHA2, VAV3, NOX3, AKAP11, LAYN, INPP4B, ROCK2, BCAR1, PLEKHG6, CD2AP, PLD2, ARHGAP22, RASGRP2, GRAP2, BTK, MAP3K10, NHERF1, ARF5, EPHB4, SPHK1, INPP5A, MBTPS1,
SNX18, RUFY1, SNX33, PPP3R2, CRIP1, TWF2, TESK1, RAP2B, SAR1A, ARF3, RAB1B, ASB2, ARHGAP31, BCAR3, RAB10, MYO10, ACAP1, MICALL2, ADGRE2, SYNJ2, NISCH, ARHGAP18, MAP2K3, STARD13, ADAP1,
RAB5C, FMN1, PTK6, PAK3, PDE9A, PSD, SH3KBP1, LIMA1, SH3PXD2B, MAP4K1, PTPN12, HOXC8, EFNB2, RAB5B, NOX1, PFN1, ARHGAP5, ARF1, MYO1E, ELMO1, ELP1, CORO1C, MYO1C, VILL, MARCKS,
CCNG2, BMX, TPM1, TRAF4, CSF1, THBS1, ATP8A1, FYN, HRAS, PARD3, RAB5A, KRIT1, NBPF8, WAS, ACTR3, PACSIN2, LTBP3, CTNNA3, RND2, AKT2, ARPC2, MYO1A, SH2B3, LTBP2, RAB34,
ARHGEF2, GSK3A, SNX5

Set: leading edge membrane
The portion of the plasma membrane surrounding the leading edge of a motile cell. (Gene Ontology, GO_0031256)
